Phenotype: normal protein localization to endoplasmic reticulum-plasma membrane contact site
Species: Schizosaccharomyces pombe
Database: PomBase single-locus phenotype annotations
Description: A cell phenotype observed in the vegetative growth phase of the life cycle in which the localization of a protein to endoplasmic reticulum-plasma membrane contact sites is normal (i.e. indistinguishable from wild type).
Identifier: FYPO:0007441
Synonyms: normal protein localization to endoplasmic reticulum-plasma membrane contact site during vegetative growth; normal protein localization to ER-plasma membrane contact site
Parent terms: is a normal protein localization during vegetative growth

Genes whose perturbation gives this phenotype (2):
- duc1 (protein duc1): duc1delta (deletion, microscopy) PMID:39239853
- ltc1 (sterol transfer protein Ltc1): ltc1-StARTdelta (partial_amino_acid_deletion, Not assayed or wild type, microscopy) PMID:32320462
